BIOCARTA_GRANULOCYTES_PATHWAY
Homo sapiens, MSigDB 2026.2.Hs, BioCarta pathways

Adhesion and Diapedesis of Granulocytes. Cell adhesion is a fundamental feature of multicellular organisms including their defense mechanisms. In the later case in mammals, leukocytes play central role. They bind bacteria, parasites, viruses, tumor cells etc. Furthermore, their interactions with the endothelium are of special importance. During an inflammation or immune reaction, specialized leukocytes (eosinophilic granulocytes) adhere to and pass through the endothelium of the blood vessels and the underlying matrix. The reaction passes through the following steps: 1. Rolling (the flow of cells is slowed down by first making contacts to the endothelium via P-, E-, and L-selectins and their receptors); 2. Adhesion (After activation of leukocyte integrins, firm contacts are established between them and endothelium molecules of the Ig superfamily - LFA-1, Mac-1, VLA-4 etc.); 3. Flattening of the cells and diapedesis (Adhering leukocytes crawl to an intercellular junction of the endothelium and then transmigrate to or even through the intercellular matrix. This is mediated by a homophilic interactions of PECAM and CD31.

Members (15):
- C5 (complement C5)
- CSF3 (colony stimulating factor 3)
- CXCL8 (C-X-C motif chemokine ligand 8)
- ICAM1 (intercellular adhesion molecule 1)
- ICAM2 (intercellular adhesion molecule 2)
- IFNG (interferon gamma)
- IL1A (interleukin 1 alpha)
- ITGAL (integrin subunit alpha L)
- ITGAM (integrin subunit alpha M)
- ITGB2 (integrin subunit beta 2)
- PECAM1 (platelet and endothelial cell adhesion molecule 1)
- SELL (selectin L)
- SELP (selectin P)
- SELPLG (selectin P ligand)
- TNF (tumor necrosis factor)
